Severe Aplastic Anemia
Homo sapiens, DisGeNET, all sources

UMLS: C1883018
Class: Disease or Syndrome

Score 0.3 or more (1):
MASTL

Score below 0.1, mostly text-mined (69):
- CSF3 (colony stimulating factor 3)
- HLA-DRB1 (major histocompatibility complex, class II, DR beta 1)
- RBM45 (RNA binding motif protein 45)
- CD34 (CD34 molecule)
- IFNG (interferon gamma)
- IL6 (interleukin 6)
- IL1B (interleukin 1 beta)
- THPO (thrombopoietin)
- TNF (tumor necrosis factor)
- CDR3 (Cerebellar degeneration-related autoantigen-3)
- NCR1 (natural cytotoxicity triggering receptor 1)
- MLC1 (modulator of VRAC current 1)
- ANXA5 (annexin A5)
- FASLG (Fas ligand)
- BCR (BCR activator of RhoGEF and GTPase)
- CAT (catalase)
- CD247 (CD247 molecule)
- CD14 (CD14 molecule)
- CD33 (CD33 molecule)
- ERCC8 (ERCC excision repair 8, CSA ubiquitin ligase complex subunit)
- CSF2 (colony stimulating factor 2)
- CSF3R (colony stimulating factor 3 receptor)
- CSH1 (chorionic somatomammotropin hormone 1)
- CSH2 (chorionic somatomammotropin hormone 2)
- EPO (erythropoietin)
- FANCC (FA complementation group C)
- FANCG (FA complementation group G)
- FPR2 (formyl peptide receptor 2)
- GSK3B (glycogen synthase kinase 3 beta)
- GZMB (granzyme B)
- HLA-A (major histocompatibility complex, class I, A)
- HLA-DOA (major histocompatibility complex, class II, DO alpha)
- HSPA9 (heat shock protein family A (Hsp70) member 9)
- IL1A (interleukin 1 alpha)
- IL2 (interleukin 2)
- IL3 (interleukin 3)
- CXCL8 (C-X-C motif chemokine ligand 8)
- IL18 (interleukin 18)
- KIT (KIT proto-oncogene, receptor tyrosine kinase)
- KLRC1 (killer cell lectin like receptor C1)
- LTA (lymphotoxin alpha)
- MSD (microcephaly with spastic diplegia (Paine syndrome))
- NCAM1 (neural cell adhesion molecule 1)
- NOTCH1 (notch receptor 1)
- PKM (pyruvate kinase M1/2)
- SAA1 (serum amyloid A1)
- SAA2 (serum amyloid A2)
- SCT (secretin)
- STAT3 (signal transducer and activator of transcription 3)
- ZAP70 (zeta chain of T cell receptor associated protein kinase 70)
- TNFSF10 (TNF superfamily member 10)
- TNFRSF10B (TNF receptor superfamily member 10b)
- NCR2 (natural cytotoxicity triggering receptor 2)
- GDF15 (growth differentiation factor 15)
- MICU1 (mitochondrial calcium uptake 1)
- PDPN (podoplanin)
- KLRK1 (killer cell lectin like receptor K1)
- SIRT1 (sirtuin 1)
- TARDBP (TAR DNA binding protein)
- POT1 (protection of telomeres 1)
- LAT (linker for activation of T cells)
- TBX21 (T-box transcription factor 21)
- NOX4 (NADPH oxidase 4)
- DLL4 (delta like canonical Notch ligand 4)
- BRIP1 (BRCA1 interacting DNA helicase 1)
- HAVCR2 (hepatitis A virus cellular receptor 2)
- MALAT1 (metastasis associated lung adenocarcinoma transcript 1)
- MICA (MHC class I polypeptide-related sequence A)
- KLRC4-KLRK1 (KLRC4-KLRK1 readthrough)
